# C4-dicarboxylate transmembrane transporter activity (GO:0015556)

Organism: Caenorhabditis elegans
Source: WormEnrichr library Coexpression Predicted GO Molecular Function 2018
Set type: genes predicted for the term from their co-expression with genes already linked to it

Genes (98):
- aat-5 (Amino Acid Transporter)
- ace-2 (Carboxylic ester hydrolase)
- aqp-7 (Aquaporin-9)
- asb-2 (ATP synthase F(0) complex subunit B2, mitochondrial)
- bar-1 (Beta-catenin/armadillo-related protein 1)
- best-14 (Bestrophin homolog 14)
- best-24 (Bestrophin homolog 24)
- C01C4.3 (Protein kinase domain-containing protein;Putative serine/threonine-protein kinase C01C4.3)
- C04E12.4 (PAW domain-containing protein)
- C09D4.1 (putative MFS-type transporter C09D4.1)
- C46G7.1 (Ribonuclease kappa)
- cah-4 (Alpha-carbonic anhydrase domain-containing protein)
- cal-5 (EF-hand domain-containing protein)
- camt-1 (Calmodulin-binding transcription activator homolog 1)
- clip-1 (CAP-Gly domain-containing linker protein 1 homolog)
- cpna-1 (Copine family protein 1)
- cpz-2 (cathepsin X)
- ctsa-3.1 (Serine carboxypeptidase ctsa-3.1)
- dhhc-2 (Palmitoyltransferase)
- dlk-1 (Mitogen-activated protein kinase kinase kinase dlk-1)
- egl-15 (Myoblast growth factor receptor egl-15;receptor protein-tyrosine kinase)
- egl-19 (Voltage-dependent L-type calcium channel subunit alpha)
- egl-44 (TEA domain-containing protein;Transcription enhancer factor-like protein egl-44)
- F21D12.3 (Amino acid transporter transmembrane domain-containing protein)
- F22E12.1 (BPTI/Kunitz inhibitor domain-containing protein)
- F35H10.10 (G-protein coupled receptors family 3 profile domain-containing protein)
- gar-3 (Muscarinic acetylcholine receptor gar-3)
- glt-1 (Excitatory amino acid transporter)
- got-1.2 (Aspartate aminotransferase, cytoplasmic)
- haf-4 (ABC-type antigen peptide transporter)
- haf-9 (ABC-type antigen peptide transporter)
- hex-2 (beta-N-acetylhexosaminidase)
- hif-1 (Hypoxia-inducible factor 1;PAS domain-containing protein)
- inx-1 (Innexin)
- inx-13 (Innexin)
- inx-16 (Innexin-16)
- inx-5 (Innexin-5)
- ipp-5 (inositol-polyphosphate 5-phosphatase;putative type I inositol 1,4,5-trisphosphate 5-phosphatase)
- kcc-2 (K+/Cl-Cotransporter)
- kgb-1 (GLH-binding kinase 1)
- kin-16 (Receptor-like tyrosine-protein kinase kin-16)
- kin-2 (cAMP-dependent protein kinase regulatory subunit)
- kin-29 (Serine/threonine-protein kinase kin-29)
- kin-36 (Protein kinase domain-containing protein)
- klu-1 (C2H2-type domain-containing protein)
- kvs-5 (BTB domain-containing protein)
- lev-11 (Levamisole resistant protein 11;Tropomyosin;Tropomyosin isoforms a/b/d/f;Tropomyosin isoforms c/e)
- lgc-50 (Ligand-gated ion channel 50)
- lin-18 (Inactive tyrosine-protein kinase RYK)
- mca-2 (Calcium-transporting ATPase)
- mct-4 (MFS domain-containing protein;Major facilitator superfamily (MFS) profile domain-containing protein)
- mef-2 (MEF2 transcription factor homolog)
- mrp-1 (ABC-type glutathione-S-conjugate transporter)
- mup-2 (Troponin T)
- nep-2 (Neprilysin-2)
- nhl-1 (RING finger protein nhl-1;RING-type domain-containing protein)
- nhx-2 (Na(+)/H(+) exchanger protein 2)
- nkb-3 (Sodium/potassium-transporting ATPase subunit beta;putative sodium/potassium-transporting ATPase subunit beta-3)
- pcp-1 (Putative serine protease pcp-1)
- pept-1 (Peptide transporter family 1)
- pgp-10 (P-GlycoProtein related)
- pitp-1 (DDHD domain-containing protein)
- prdh-1 (Proline dehydrogenase 1, mitochondrial)
- R07E3.1 (Papain family cysteine protease;Pept_C1 domain-containing protein)
- rfip-1 (FIP-RBD domain-containing protein)
- saeg-1 (Suppressor of activated egl-4 protein 1)
- sdha-1 (Succinate dehydrogenase)
- sem-4 (Spalt-like protein sem-4)
- slc-36.2 (Amino acid transporter transmembrane domain-containing protein)
- soc-2 (Leucine-rich repeat protein soc-2)
- sulp-7 (SLC26A/SulP transporter domain-containing protein;STAS domain-containing protein)
- svh-2 (Tyrosine-protein kinase receptor svh-2)
- tax-6 (Serine/threonine-protein phosphatase 2B catalytic subunit)
- tdo-2 (Tryptophan 2,3-dioxygenase)
- tnt-4 (Troponin T, skeletal muscle)
- tom-1 (Lethal giant larvae homologue 2 domain-containing protein;V-SNARE coiled-coil homology domain-containing protein)
- tpa-1 (Protein kinase C-like 1)
- tps-1 (Alpha,alpha-trehalose-phosphate synthase)
- trak-1 (HAP1 N-terminal domain-containing protein)
- twk-18 (TWiK family of potassium channels protein 18)
- twk-8 (Potassium channel domain-containing protein)
- ugt-46 (Putative UDP-glucuronosyltransferase ugt-46;glucuronosyltransferase)
- unc-15 (Paramyosin)
- unc-36 (Voltage-dependent calcium channel unc-36)
- unc-43 (Calcium/calmodulin-dependent protein kinase II association-domain domain-containing protein;Calcium/calmodulin-dependent protein kinase type II)
- unc-82 (Protein kinase domain-containing protein)
- unc-87 (Protein unc-87)
- unc-96 (CRE-UNC-96 protein)
- vha-12 (V-type proton ATPase subunit B 1)
- vha-13 (V-type proton ATPase catalytic subunit A)
- vha-14 (V-type proton ATPase subunit D)
- vha-16 (V-type proton ATPase subunit)
- vha-5 (V-type proton ATPase 116 kDa subunit a 2)
- Y32F6A.4 (Amino acid transporter transmembrane domain-containing protein)
- Y70G10A.3 (Solute carrier organic anion transporter family member)
- ZC190.4 (SAM domain-containing protein)
- zipt-13 (Zrt (ZRT), Irt- (IRT-) like Protein Transporter)
- zyx-1 (Zyxin)
